Transcription factor: INSM2 (INSM transcriptional repressor 2)
Species: Homo sapiens
Database: ChEA3, ARCHS4 co-expression library
Content: the 300 genes whose expression follows the factor's most closely across public RNA-seq samples

Co-expressed genes (300):
CHRNA3 PHOX2A HAND2 MYCN SLC6A2 RGS5 DOK4 SHD PHOX2B DBH TLX2 EML5 PRRT4 MAP6 NHLH1 TMPRSS15 MAB21L2 ISLR2 UNC5C CNIH2 EOMES DDX1 KIF26A ELAVL3 RCOR2
CHRNB2 LHX5 SLC10A4 RIMS4 CDH24 GATA2 CELF3 PHF21B GFRA2 ERGIC3 UNCX PCBP4 LHX2 ELAVL4 CEP44 INA STMN3 IGFBPL1 GPC2 RET FAM222A RIMS3 KIF5C MAP1B HAND1
MAB21L1 DQX1 CTXN1 GNG8 DTX3 MEX3A SSBP3 KIF21A CYGB GDAP1L1 ARVCF RTL5 NSG2 RTF2 TCAF1 PRCD RGS4 ZNF704 TTC9B STRA6 STMN2 KLHL13 MARCHF11 UNC5B APC2
DCC INSM1 DDC TWIST1 UCHL1 ICA1 CYB561 NACAD FSD1 PRPH CHST8 RTL1 DPYSL5 FSCN1 DPYSL4 ENKD1 PODXL2 SCRT1 CELF5 PTH2 MYT1 CNTFR CBX1 L1CAM TUBA1A
FEV GDF11 CDKN1C RPS15AP38 CENPV SMARCA4 CACNG4 XKR7 GDI1 HMX1 CARMIL3 NKAIN1 CCNO GNAS SCAMP5 TMEM198 FEZF1 RSPO3 CHGA E2F1 RALGDS MANEAL EEF1A2 DCAF7 MXRA7
CBX2 KLHL35 CHRNB4 HRH3 NT5DC2 ANKRD13B MPP3 LEMD1 CHRNA5 GPR173 REC8 GPRIN1 TUBB3 CBX8 NDUFA3P1 TMEM121B CDK5R2 MTCO2P2 RND2 SLIT3 NMNAT2 DMRTA2 RBFOX2 REEP2 CRMP1
FOXN4 MDK CELSR3 FAM163A GRK3 LRRC55 RPL17P25 KIAA1549 RBP1 KLHDC8B TMEM108 ATCAY TUB PFDN4 CAMK2N2 FNDC5 BRSK2 TTBK1 PLXNA1 MTCL3 SARM1 TLCD3B DDAH2 TMEM169 ZNF664
CTAG2 FAM171A2 CERK ONECUT2 DPYSL3 CAMK4 H1-10 TENM4 H3-3A SLC4A8 GNG4 ST8SIA2 KIAA0408 ARHGAP36 PIANP CHD4 SEZ6L2 SORCS1 CACNB3 KCNH2 HCN3 STMN4 RUNDC3A RPL17P37 ZNF48
LINGO1 GRIK5 DACH1 FEZF2 BARHL2 CACNA2D1 SINHCAFP3 SOX12 NAT14 BTBD17 ZFHX2 KCNQ2 STAC EPHA8 SLC18A1 HNRNPA1P40 FBLL1 CABP7 KHDRBS3 TTC8 KRT18P6 SVBP CNGB1 RNF112 BEGAIN
SHOX2 TBR1 GTF2IP1 KIF26B LENG9 BCL7A GAP43 EBF3 EMX2 MAPK8IP2 DBNDD1 SV2A MDGA1 MLLT11 TRH NIPSNAP1 MSANTD3-TMEFF1 UNC5A TPSG1 ZIC1 CPNE9 ASIC1 GAREM2 LUC7L3 PPDPF
CBFA2T2 NALF1 MYEF2 ZIC4 SLC17A6 TUBB2B RPL6 MLLT1 BASP1 MAGEF1 NF1P10 MAB21L3 DISP3 GOLGA2P7 GLCCI1 DGKK ZFHX4 IFT27 H3P6 RIMS2 LRRN3 SYT5 TAGLN3 ELFN1 ANO8
PTMS CASTOR3P GNG3 LHFPL4 CAMKV HOXD9 SLC35E2B OTP SHF CAMSAP1 CCT3 CRACD LRRIQ1 GPR162 RIMBP2 NEFM BEX1 DRD2 PDCD7 ENO2 FAM89B DENND6B SRRM3 ZFP91-CNTF NYAP1
